# ovarian cancer

Organism: Rattus norvegicus
Source: Alliance of Genome Resources disease annotations
Evidence codes: IEA electronic annotation; IEP expression pattern

A female reproductive organ cancer that is located in the ovary.

Associated genes (143):
- Abcb1a (ATP binding cassette subfamily B member 1A): marker via orthology, IEA based on ABCB1 (Hsa)
- Abcb1b (ATP-binding cassette, sub-family B member 1B): marker via orthology, IEA based on ABCB1 (Hsa)
- Akt1 (AKT serine/threonine kinase 1): implicated via orthology, IEA based on AKT1 (Hsa)
- Ang (angiogenin): marker via orthology, IEA based on ANG (Hsa)
- Ang2 (angiogenin, ribonuclease A family, member 2): marker via orthology, IEA based on ANG (Hsa)
- Angpt1 (angiopoietin 1): marker via orthology, IEA based on ANGPT1 (Hsa)
- Anxa7 (annexin A7): marker via orthology, IEA based on ANXA7 (Hsa)
- Apc (APC regulator of WNT signaling pathway): implicated via orthology, IEA based on Apc (Mmu)
- Apex1 (apurinic/apyrimidinic endodeoxyribonuclease 1): implicated via orthology, IEA based on APEX1 (Hsa)
- Apob (apolipoprotein B): implicated via orthology, IEA based on APOB (Hsa)
- Aurka (aurora kinase A): implicated via orthology, IEA based on AURKA (Hsa)
- Bard1 (BRCA1 associated RING domain 1): implicated via orthology, IEA based on BARD1 (Hsa)
- Brca1 (BRCA1, DNA repair associated): implicated via orthology, IEA based on BRCA1 (Hsa)
- Brca2 (BRCA2, DNA repair associated): implicated via orthology, IEA based on BRCA2 (Hsa), brca2 (Dre); IEA based on BRCA2 (Hsa)
- Calr (calreticulin): marker via orthology, IEA based on CALR (Hsa)
- Camk2n1 (calcium/calmodulin-dependent protein kinase II inhibitor 1): implicated via orthology, IEA based on CAMK2N1 (Hsa)
- Cbs (cystathionine beta synthase): implicated via orthology, IEA based on CYS4 (Sce)
- Ccn2 (cellular communication network factor 2): marker via orthology, IEA based on CCN2 (Hsa)
- Ccng1 (cyclin G1): implicated via orthology, IEA based on CCNG1 (Hsa)
- Cd59b (CD59b molecule): implicated via orthology, IEA based on CD59 (Hsa)
- Cd82 (Cd82 molecule): marker via orthology, IEA based on CD82 (Hsa) | marker, IEP PMID:12079303
- Cd9 (CD9 molecule): marker via orthology, IEA based on CD9 (Hsa)
- Cdh1 (cadherin 1): implicated via orthology, IEA based on CDH1 (Hsa)
- Cdh13 (cadherin 13): implicated via orthology, IEA based on CDH13 (Hsa)
- Chi3l1 (chitinase 3 like 1): marker via orthology, IEA based on CHI3L1 (Hsa)
- Cldn4 (claudin 4): implicated via orthology, IEA based on CLDN4 (Hsa)
- Comt (catechol-O-methyltransferase): marker via orthology, IEA based on COMT (Hsa) | implicated via orthology, IEA based on COMT (Hsa)
- Crkl (CRK like proto-oncogene, adaptor protein): marker via orthology, IEA based on CRKL (Hsa)
- Ctnnb1 (catenin beta 1): implicated via orthology, IEA based on CTNNB1 (Hsa), Ctnnb1 (Mmu)
- Cyp19a1 (cytochrome P450, family 19, subfamily a, polypeptide 1): implicated via orthology, IEA based on CYP19A1 (Hsa)
- Ddr1 (discoidin domain receptor tyrosine kinase 1): marker via orthology, IEA based on DDR1 (Hsa)
- Ebag9 (estrogen receptor binding site associated antigen 9): marker via orthology, IEA based on EBAG9 (Hsa)
- Eef1a2 (eukaryotic translation elongation factor 1 alpha 2): implicated via orthology, IEA based on EEF1A2 (Hsa)
- Efemp2 (EGF-like fibulin extracellular matrix protein 2): marker via orthology, IEA based on EFEMP2 (Hsa)
- Egf (epidermal growth factor): marker via orthology, IEA based on EGF (Hsa)
- Erbb2 (erb-b2 receptor tyrosine kinase 2): implicated via orthology, IEA based on ERBB2 (Hsa)
- Ercc1 (ERCC excision repair 1, endonuclease non-catalytic subunit): marker via orthology, IEA based on ERCC1 (Hsa)
- Esr1 (estrogen receptor 1): marker, IEP PMID:16891317
- F2 (coagulation factor II, thrombin): marker via orthology, IEA based on F2 (Hsa)
- F7 (coagulation factor VII): marker via orthology, IEA based on F7 (Hsa)
- Fanca (FA complementation group A): implicated via orthology, IEA based on FANCA (Hsa)
- Fas (Fas cell surface death receptor): marker via orthology, IEA based on FAS (Hsa)
- Fermt3 (FERM domain containing kindlin 3): marker, IEP PMID:22818854
- Fgf1 (fibroblast growth factor 1): marker via orthology, IEA based on FGF1 (Hsa)
- Fgf2 (fibroblast growth factor 2): marker via orthology, IEA based on FGF2 (Hsa)
- Fgf7 (fibroblast growth factor 7): marker via orthology, IEA based on FGF7 (Hsa)
- Ghrh (growth hormone releasing hormone): marker via orthology, IEA based on GHRH (Hsa)
- Gsta1 (glutathione S-transferase alpha 1): implicated via orthology, IEA based on GSTA1 (Hsa)
- Gsta2 (glutathione S-transferase alpha 2): implicated via orthology, IEA based on GSTA1 (Hsa)
- Gsta3 (glutathione S-transferase alpha 3): implicated via orthology, IEA based on GSTA1 (Hsa)
- Gsta5 (glutathione S-transferase alpha 5): implicated via orthology, IEA based on GSTA1 (Hsa)
- Gsta6 (glutathione S-transferase alpha 6): implicated via orthology, IEA based on GSTA1 (Hsa)
- Gstp1 (glutathione S-transferase pi 1): implicated via orthology, IEA based on GSTP1 (Hsa)
- Hdac3 (histone deacetylase 3): marker via orthology, IEA based on HDAC3 (Hsa)
- Hfe (homeostatic iron regulator): implicated via orthology, IEA based on HFE (Hsa)
- Hif1a (hypoxia inducible factor 1 subunit alpha): marker via orthology, IEA based on HIF1A (Hsa)
- Hmga2 (high mobility group AT-hook 2): implicated via orthology, IEA based on HMGA2 (Hsa)
- Htra2 (HtrA serine peptidase 2): marker via orthology, IEA based on HTRA2 (Hsa)
- Icam1 (intercellular adhesion molecule 1): marker via orthology, IEA based on ICAM1 (Hsa)
- Il10 (interleukin 10): marker via orthology, IEA based on IL10 (Hsa)
- Ilk (integrin-linked kinase): marker via orthology, IEA based on ILK (Hsa)
- Itga8 (integrin subunit alpha 8): implicated via orthology, IEA based on ITGA8 (Hsa)
- Jak1 (Janus kinase 1): implicated via orthology, IEA based on JAK1 (Hsa)
- Jup (junction plakoglobin): implicated via orthology, IEA based on JUP (Hsa)
- Klk10 (kallikrein related-peptidase 10): marker via orthology, IEA based on KLK10 (Hsa)
- Klk4 (kallikrein-related peptidase 4): marker via orthology, IEA based on KLK4 (Hsa)
- Klk6 (kallikrein related-peptidase 6): marker via orthology, IEA based on KLK6 (Hsa)
- Lef1 (lymphoid enhancer binding factor 1): implicated via orthology, IEA based on LEF1 (Hsa)
- Mbl2 (mannose binding lectin 2): marker via orthology, IEA based on MBL2 (Hsa) | implicated via orthology, IEA based on MBL2 (Hsa)
- Met (MET proto-oncogene, receptor tyrosine kinase): marker via orthology, IEA based on MET (Hsa)
- Mir488 (microRNA 488): marker via orthology, IEA based on MIR488 (Hsa)
- Mmp1 (matrix metallopeptidase 1): implicated via orthology, IEA based on MMP1 (Hsa)
- Mmp1b (matrix metallopeptidase 1b (interstitial collagenase)): implicated via orthology, IEA based on MMP1 (Hsa)
- Mmp8 (matrix metallopeptidase 8): marker via orthology, IEA based on MMP8 (Hsa)
- Mre11 (MRE11 double strand break repair nuclease): implicated via orthology, IEA based on MRE11 (Sce)
- Msh2 (mutS homolog 2): implicated via orthology, IEA based on MSH2 (Sce)
- Msh6 (mutS homolog 6): implicated via orthology, IEA based on MSH6 (Sce)
- Msln (mesothelin): implicated via orthology, IEA based on MSLN (Hsa)
- Muc16 (mucin 16, cell surface associated): implicated via orthology, IEA based on MUC16 (Hsa)
- Myo6 (myosin VI): implicated via orthology, IEA based on MYO6 (Hsa)
- Nasp (nuclear autoantigenic sperm protein): marker via orthology, IEA based on NASP (Hsa)
- Nbn (nibrin): implicated via orthology, IEA based on NBN (Hsa)
- Nme1 (NME/NM23 nucleoside diphosphate kinase 1): marker via orthology, IEA based on NME1 (Hsa)
- Nme2 (NME/NM23 nucleoside diphosphate kinase 2): marker via orthology, IEA based on NME2 (Hsa)
- Nme2-ps1 (NME/NM23 nucleoside diphosphate kinase 2, pseudogene 1): marker via orthology, IEA based on NME2 (Hsa)
- Nod2 (nucleotide-binding oligomerization domain containing 2): implicated via orthology, IEA based on NOD2 (Hsa)
- Nos3 (nitric oxide synthase 3): implicated via orthology, IEA based on NOS3 (Hsa)
- Nrg1 (neuregulin 1): marker via orthology, IEA based on NRG1 (Hsa)
- Ogg1 (8-oxoguanine DNA glycosylase): implicated via orthology, IEA based on OGG1 (Hsa)
- Oip5-as1 (OIP5 antisense RNA 1): marker via orthology, IEA based on OIP5-AS1 (Hsa)
- Opcml (opioid binding protein/cell adhesion molecule-like): implicated via orthology, IEA based on OPCML (Hsa)
- Ovca2 (OVCA2 serine hydrolase domain containing): marker via orthology, IEA based on OVCA2 (Hsa)
- Pbp2 (phosphatidylethanolamine binding protein 2): marker via orthology, IEA based on PEBP1 (Hsa)
- Pebp1 (phosphatidylethanolamine binding protein 1): marker via orthology, IEA based on PEBP1 (Hsa)
- Pecam1 (platelet and endothelial cell adhesion molecule 1): marker via orthology, IEA based on PECAM1 (Hsa)
- Pik3ca (phosphatidylinositol-4,5-bisphosphate 3-kinase, catalytic subunit alpha): implicated via orthology, IEA based on PIK3CA (Hsa), Pik3ca (Mmu)
- Pms2 (PMS1 homolog 2, mismatch repair system component): implicated via orthology, IEA based on PMS2 (Hsa)
- Pole (DNA polymerase epsilon, catalytic subunit): implicated via orthology, IEA based on POL2 (Sce)
- Pot1 (protection of telomeres 1): implicated via orthology, IEA based on POT1 (Hsa)
- Pot1b (protection of telomeres 1B): implicated via orthology, IEA based on POT1 (Hsa)
- Prkca (protein kinase C, alpha): implicated via orthology, IEA based on PRKCA (Hsa)
- Prkn (parkin RBR E3 ubiquitin protein ligase): implicated via orthology, IEA based on PRKN (Hsa)
- Prss8 (serine protease 8): marker via orthology, IEA based on PRSS8 (Hsa)
- Pten (phosphatase and tensin homolog): implicated via orthology, IEA based on PTEN (Hsa)
- Ptgs1 (prostaglandin-endoperoxide synthase 1): marker via orthology, IEA based on PTGS1 (Hsa)
- Rad51 (RAD51 recombinase): implicated via orthology, IEA based on RAD51 (Hsa)
- Rassf1 (Ras association domain family member 1): implicated via orthology, IEA based on RASSF1 (Hsa)
- Runx3 (RUNX family transcription factor 3): implicated via orthology, IEA based on RUNX3 (Hsa)
- Serpinc1 (serpin family C member 1): marker, IEP PMID:22818854
- Sfn (stratifin): marker via orthology, IEA based on SFN (Hsa)
- Sfnl1 (stratifin like 1): marker via orthology, IEA based on SFN (Hsa)
- Shmt1 (serine hydroxymethyltransferase 1): marker via orthology, IEA based on SHMT1 (Hsa)
- Slco1b2 (solute carrier organic anion transporter family member 1B2): marker via orthology, IEA based on SLCO1B3 (Hsa)
- Smad2 (SMAD family member 2): implicated via orthology, IEA based on SMAD2 (Hsa)
- Smad4 (SMAD family member 4): implicated via orthology, IEA based on SMAD4 (Hsa)
- Sod2 (superoxide dismutase 2): implicated via orthology, IEA based on SOD2 (Hsa)
- Spdef (SAM pointed domain containing ets transcription factor): marker via orthology, IEA based on SPDEF (Hsa)
- Spint1 (serine peptidase inhibitor, Kunitz type 1): marker via orthology, IEA based on SPINT1 (Hsa)
- Stat3 (signal transducer and activator of transcription 3): implicated via orthology, IEA based on STAT3 (Hsa)
- Tbx3 (T-box transcription factor 3): marker via orthology, IEA based on TBX3 (Hsa)
- Tff1 (trefoil factor 1): marker via orthology, IEA based on TFF1 (Hsa)
- Tfrc (transferrin receptor): implicated via orthology, IEA based on TFRC (Hsa)
- Timp1 (TIMP metallopeptidase inhibitor 1): marker via orthology, IEA based on TIMP1 (Hsa)
- Tnf (tumor necrosis factor): marker via orthology, IEA based on TNF (Hsa)
- Tnfrsf1a (TNF receptor superfamily member 1A): marker via orthology, IEA based on TNFRSF1A (Hsa)
- Tnfrsf1b (TNF receptor superfamily member 1B): marker via orthology, IEA based on TNFRSF1B (Hsa)
- Tsg101 (tumor susceptibility 101): marker via orthology, IEA based on TSG101 (Hsa)
- Tubb1 (tubulin, beta 1 class VI): implicated via orthology, IEA based on TUB2 (Sce)
- Tubb2a (tubulin, beta 2A class IIa): implicated via orthology, IEA based on TUB2 (Sce)
- Tubb2b (tubulin, beta 2B class IIb): implicated via orthology, IEA based on TUB2 (Sce)
- Tubb3 (tubulin, beta 3 class III): implicated via orthology, IEA based on TUB2 (Sce)
- Tubb4a (tubulin, beta 4A class IVa): implicated via orthology, IEA based on TUB2 (Sce)
- Tubb4b (tubulin, beta 4B class IVb): implicated via orthology, IEA based on TUB2 (Sce)
- Tubb5 (tubulin, beta 5 class I): implicated via orthology, IEA based on TUB2 (Sce)
- Tubb6 (tubulin, beta 6 class V): implicated via orthology, IEA based on TUB2 (Sce)
- Tymp (thymidine phosphorylase): marker via orthology, IEA based on TYMP (Hsa)
- Ube2i (ubiquitin-conjugating enzyme E2I): marker via orthology, IEA based on UBE2I (Hsa)
- Ugt1a1 (UDP glucuronosyltransferase family 1 member A1): implicated via orthology, IEA based on UGT1A1 (Hsa)
- Utrn (utrophin): marker via orthology, IEA based on UTRN (Hsa)
- Vegfc (vascular endothelial growth factor C): marker via orthology, IEA based on VEGFC (Hsa)
- Wrap53 (WD repeat containing, antisense to TP53): marker via orthology, IEA based on WRAP53 (Hsa) | implicated via orthology, IEA based on WRAP53 (Hsa)
- Wwtr1 (WW domain containing transcription regulator 1): implicated via orthology, IEA based on yki (Dme)
- Yap1 (Yes1 associated transcriptional regulator): implicated via orthology, IEA based on YAP1 (Hsa), yki (Dme)

Further genes annotated to more specific terms (99):
- Ccne1 (cyclin E1)
- Foxl2 (forkhead box L2)
- Ncam1 (neural cell adhesion molecule 1)
- St14 (ST14 transmembrane serine protease matriptase)
- Ptgs2 (prostaglandin-endoperoxide synthase 2)
- Palb2 (partner and localizer of BRCA2)
- Fubp1 (far upstream element binding protein 1)
- Spink1l (serine peptidase inhibitor, Kazal type 1-like)
- Tp53 (tumor protein p53)
- Aspm (assembly factor for spindle microtubules)
- Cdkn2b (cyclin-dependent kinase inhibitor 2B)
- Akt2 (AKT serine/threonine kinase 2)
- Pramef12 (PRAME family member 12)
- Fhit (fragile histidine triad diadenosine triphosphatase)
- Cap1 (cyclase associated actin cytoskeleton regulatory protein 1)
- Ntm (neurotrimin)
- Map2k6 (mitogen-activated protein kinase kinase 6)
- Ercc2 (ERCC excision repair 2, TFIIH core complex helicase subunit)
- Akap6 (A-kinase anchoring protein 6)
- Mgmt (O-6-methylguanine-DNA methyltransferase)
- Rad51d (RAD51 paralog D)
- Cabin1 (calcineurin binding protein 1)
- Amhr2 (anti-Mullerian hormone receptor type 2)
- Plk1 (polo-like kinase 1)
- Pou5f1 (POU class 5 homeobox 1)
- Cav1 (caveolin 1)
- Vegfa (vascular endothelial growth factor A)
- Map2k1 (mitogen activated protein kinase kinase 1)
- Brd7 (bromodomain containing 7)
- Ehf (ets homologous factor)
- Edn1 (endothelin 1)
- Dusp1 (dual specificity phosphatase 1)
- Stk11 (serine/threonine kinase 11)
- Ccnb1 (cyclin B1)
- Timp4 (TIMP metallopeptidase inhibitor 4)
- Mmp13 (matrix metallopeptidase 13)
- mt-Cytb (cytochrome b, mitochondrial)
- Ptk2 (protein tyrosine kinase 2)
- Wt1 (WT1 transcription factor)
- Rad51c (RAD51 paralog C)
- Cdkn2a (cyclin-dependent kinase inhibitor 2A)
- Lhcgr (luteinizing hormone/choriogonadotropin receptor)
- Pak1 (p21 (RAC1) activated kinase 1)
- Socs1 (suppressor of cytokine signaling 1)
- Bmp7 (bone morphogenetic protein 7)
- Prkcz (protein kinase C, zeta)
- Pramex1 (PRAME like, X-linked 1)
- Hras (HRas proto-oncogene, GTPase)
- Bsg (basigin)
- Kras (KRAS proto-oncogene, GTPase)
- Ccnd2 (cyclin D2)
- Vegfd (vascular endothelial growth factor D)
- Kif1b (kinesin family member 1B)
- Plk3 (polo-like kinase 3)
- Ccr3 (C-C motif chemokine receptor 3)
- Nras (NRAS proto-oncogene, GTPase)
- Il13 (interleukin 13)
- Amh (anti-Mullerian hormone)
- Kiss1 (KiSS-1 metastasis-suppressor)
- Mtus1 (microtubule associated scaffold protein 1)
- L1cam (L1 cell adhesion molecule)
- Map2k4 (mitogen activated protein kinase kinase 4)
- Socs2 (suppressor of cytokine signaling 2)
- Arid1a (AT-rich interaction domain 1A)
- Tab2 (TGF-beta activated kinase 1/MAP3K7 binding protein 2)
- Letmd1 (LETM1 domain containing 1)
- Daxx (death-domain associated protein)
- Cap2 (cyclase associated actin cytoskeleton regulatory protein 2)
- Fgfr2 (fibroblast growth factor receptor 2)
- Gstm1 (glutathione S-transferase mu 1)
- Spink1 (serine peptidase inhibitor, Kazal type 1)
- Casp6 (caspase 6)
- Sparc (secreted protein acidic and cysteine rich)
- Inha (inhibin subunit alpha)
- Rhoa (ras homolog family member A)
- Hrasl1 (HRas proto-oncogene, GTPase like 1)
- Cd44 (CD44 molecule)
- Sall4 (spalt-like transcription factor 4)
- Arhgef10l (Rho guanine nucleotide exchange factor 10 like)
- Klk13 (kallikrein related-peptidase 13)
- Prkar2b (protein kinase cAMP-dependent type II regulatory subunit beta)
- Sgk1 (serum/glucocorticoid regulated kinase 1)
- Six1 (SIX homeobox 1)
- Prkci (protein kinase C, iota)
- Cyp24a1 (cytochrome P450, family 24, subfamily a, polypeptide 1)
- Ptges (prostaglandin E synthase)
- Gstm2 (glutathione S-transferase mu 2)
- Ccr5 (C-C motif chemokine receptor 5)
- H19 (H19 imprinted maternally expressed transcript)
- Ccnd3 (cyclin D3)
- Srsf3 (serine and arginine rich splicing factor 3)
- Kit (KIT proto-oncogene receptor tyrosine kinase)
- Ncoa4 (nuclear receptor coactivator 4)
- Fancf (FA complementation group F)
- Gstt1 (glutathione S-transferase theta 1)
- Ccnd1 (cyclin D1)
- Rhoc (ras homolog family member C)
- Fshr (follicle stimulating hormone receptor)
- Mir23b (microRNA 23b)

Identifier: DOID:2394
Synonyms: cancer of ovary; malignant ovarian tumor; malignant tumour of ovary; ovarian cancers; ovary cancer; ovary cancers
Parent terms: is a female reproductive organ cancer; is a endocrine gland cancer; is a Ovarian Neoplasms
Child terms with annotated genes: ovary epithelial cancer (91); ovarian germ cell cancer (1); granulosa cell tumor (17); dysgerminoma (6); hereditary breast ovarian cancer syndrome (5)
